Organism: Homo sapiens
Source: Harmonizome dataset GeneRIF Biological Term Annotations
Set type: biological term
Association: gene-biological term associations from literature-supported statements describing functions of genes
Measurement: association by literature curation

Genes (13):
- CNN1 (calponin 1)
- CTNNB1 (catenin beta 1)
- EGFR (epidermal growth factor receptor)
- FSCN1 (fascin actin-bundling protein 1)
- INHA (inhibin subunit alpha)
- KRT7 (keratin 7)
- MMP9 (matrix metallopeptidase 9)
- NEWENTRY
- NGFR (nerve growth factor receptor)
- OLIG2 (oligodendrocyte transcription factor 2)
- PHLDA1 (pleckstrin homology like domain family A member 1)
- S100A6 (S100 calcium binding protein A6)
- TIMP1 (TIMP metallopeptidase inhibitor 1)

Gene set: microcystic
